Organism: Homo sapiens
Source: Enrichr library Rummagene transcription factors
Set type: gene sets mined from supplementary tables of open-access papers
Resource: https://rummagene.com/

Genes (110):
TTLL7 CDK11A KDF1 ZNF326 PRCC RCC1 CENPE AVL9 COPB2 SMIM20 EIF4A2 COX20 CD46 SND1 CDK11B TBL1XR1 HERC3 L1TD1 ZCCHC17 EFCAB14 SNAPIN NEK1 MYRIP QTRT2 RBM34
LIMCH1 ADD1 SENP2 SPEN NUP210 IGF2BP3 ZNF622 DHX9 ADAR PGRMC2 H2AC20 ADPRS IFT80 TMEM106B GON4L TMEM128 USF1 PPIA NVL NCAM2 RBAK PKNOX1 PDIK1L KLHDC8B MARVELD2
MAD2L2 SLC5A3 PPCS LYPLAL1 KIF2C PRRC2C RCHY1 SERBP1 DR1 BSDC1 GSTM2 WDFY3 PARP1 AKIRIN1 BHLHE40 TRIML2 IGSF3 SLC37A3 LMBRD2 SH2D5 CMSS1 RHOC SPACDR CPT2 SREK1IP1
BAZ1B PRKCD PAICS UBXN7 PHC2 KLHL18 CRELD1 YY1AP1 SEMA3F NPY1R LAD1 CPNE4 DNAJC2 ZNF277 SLC26A6 ABHD14B ZNF398 IFT22 CDK14 SOX2 CMC1 HMGCL ENO1 ENSA PTCD1
EXOC4 PPP1R15B TNFRSF25 PBX1 PFN2 RHEB KBTBD8 VAV3 TMEM175 FBXW7

Gene set: PMC8390679-41467 2021 25186 MOESM5 ESM.xlsx-KDM5B-Unnamed 2 KDM5B
Study: PMC8390679
